# NOS-1

Organism: Homo sapiens
Source: Harmonizome dataset COSMIC Cell Line Gene CNV Profiles
Set type: cell line
Association: gene-cell line associations by copy number variation of gene across cell lines
Measurement: copy number variation by microarray

A immortal human bone element-derived cell line cell that has the characteristics: Osteoid producing in vitro and in nude mice. Cell growth is slow. (Cell Line Ontology, CLO_0050812)

High copy number (814):
MIR4684, HMGCL, IGSF21, MIR4714, C1QC, C1QB, LOC100506730, LSM6, AKR7A2, AKR7A3, HHEX, LINC00339, ZNF827, POU4F2, EPHB2, SLC10A7, KIF20B, KLHDC7A, LYPLA2, PRDM2, ALDH4A1, LDLRAD2, C1QA, ASAP3, LOC100506801,
ACTL8, ZNF436, HNRNPR, RCC2, E2F2, ATP13A2, FUCA1, ZNF436-AS1, EPHA8, TCEA3, AKR7L, TNKS2, MIR4695, USP48, LINC00502, PADI3, PCGF5, NUDT9P1, SYNM, IFFO2, RAP1GAP, MIR4253, LINC00865, FGFBP3, TAS1R2,
ELOA, TTC29, HSPG2, PITHD1, GALE, PADI4, TTC23, WNT4, MARCHF5, IGF1R, PAX7, CPEB3, PADI6, MRTO4, PPP1R3C, MDS2, CDC42, ALPL, PGPEP1L, MFAP2, PADI2, NBPF3, ECE1, ZBTB40, ARHGEF10L,
BTAF1, SLC66A1, EMC1, SDHB, EXOC6, RPL11, ID3, IDE, PADI1, MARK2P9, CNR2, KIF11, VWA5B1, MICOS10-NBL1, PINK1, RPS14P3, HTR6, RNF186, CAPZB, FAM169BP, ARHGAP10, CDA, TMEM184C, CAMK2N1, MICOS10,
FAM43B, PLA2G2C, EIF4G3, EDNRA, PLA2G2F, PLA2G2D, PLA2G2E, MUL1, OTUD3, HECTD2, PLA2G5, SH2D5, NBL1, HP1BP3, UBXN10, KIF17, DDOST, PLA2G2A, TMCO4, HSPB7, DDI2, SRARP, SLC25A34, TMEM82, ARHGEF19,
FBLIM1, UQCRHL, PLEKHM2, AGMAT, NECAP2, FAM131C, LOC100507472, CLCNKB, HSD17B7, SPATA21, CLCNKA, CPLANE2, SZRD1, FBXO42, CROCCP3, ZBTB17, OR10J3, IFI16, PPOX, ITLN1, NUF2, HAPLN2, TMEM51-AS1, B4GALT3, OR10J1,
APCS, INSRR, TMEM51, FCGR2A, KAZN, SDHC, DUSP23, MIR4654, TAGLN2, CRABP2, OR10J5, PYHIN1, KIRREL1, GPATCH4, SLAMF8, PAPPA, KLHDC9, ITLN2, ARHGAP30, CFAP126, ISG20L2, NAXE, NECTIN4, SH2D1B, CRP,
SPATA46, PFDN2, NES, LY9, FCRLA, LOC646268, F11R, C1orf226, DUSP12, FCER1A, NOS1AP, TTC24, CADM3, UFC1, TSTD1, PCSK6, BCAN, SH2D2A, USF1, FCRLB, MPZ, VSIG8, ADAMTS4, FCRL6, MRPL24,
MIR556, NIT1, DDR2, OLFML2B, RPL31P11, AIM2, HDGF, USP21, PRCC, HSPA6, DEDD, SNHG28, METTL25B, CD244, MIR5187, PIGM, NTRK1, UAP1, OR10T2, NR1I3, KCNJ9, FCRL5, APOA2, OR6P1, ARHGEF11,
LOC100287834, CD1B, CD1E, CD1D, TOMM40L, MIR765, CD1A, UHMK1, KCNJ10, NDUFS2, ATP1A2, ATF6, CD48, ETV3, PEAR1, TARS3, CD1C, SPTA1, MNDA, CYCSP52, RGS5, OR10X1, ZNF733P, OR6K3, OR6K2,
SLAMF7, SLAMF9, OR6K6, IQGAP3, FCER1G, TM2D3, OR10Z1, CD5L, OR6N1, PCP4L1, FCRL4, OR10K2, FCRL3, OR10K1, IGSF8, FCRL2, FCRL1, LRRC71, IGSF9, ETV3L, RGS4, OR10R2, OR6N2, GGCT, RIT1,
GON4L, MIR555, SCRN1, KHDC4, DCAF8, WIPF3, ZNF680, GARS1, NEUROD6, GLMP, SEMA4A, CASQ1, ADCYAP1R1, RAB25, YY1AP1, NHLH1, LOC641746, MSTO2P, RXFP4, RUSC1, MINDY4, ATP1A4, TMEM79, SSR2, ADGRL2,
PMF1, SYT11, LAMTOR2, PMF1-BGLAP, CRHR2, INMT, DAP3, PEA15, ZNF736, SLAMF1, FKBP14, ARHGEF2, BGLAP, POU5F1P4, TSACC, PAQR6, MEF2D, PEX19, LOC401320, SCARNA4, GHRHR, VHLL, INMT-MINDY4, MSTO1, AQP1,
SMG5, SLC25A44, PLEKHA8, ASH1L-AS1, ZNF679, CCT3, UBQLN4, MEX3A, ASH1L, MIR548AP, SLC50A1, ZNF107, KRTCAP2, MANSC1, MIR92B, MIR550B1, RHBG, TRIM46, MTX1, ETV6, MIR9-1, CD84, CLK2, GNG5, VANGL2,
SCAMP3, THBS3, MUC1, DNASE2B, HCN3, SSX2IP, LRP6, DKFZP586I1420, TTLL7, PKLR, GBA1, LMNA, FDPS, MIR550A1, SLAMF6, SAMD13, LINC00623, EFNA4, CTBS, LINC00869, COPA, RPF1, SUMO1P3, UOX, MIR9-1HG,
RUSC1-AS1, NCSTN, EFNA3, LOH12CR2, SPATA1, ENTREP3, LINC01555, RNU6-19P, DPM3, LOC100128885, NOD1, ZNRF2, ADAM15, EFNA1, PYGO2, SHC1, BCL2L14, PBXIP1, PDE4DIP, PPP1R17, LOC100505666, SEC22B, ITPRID1, CKS1B, JAZF1,
DCST2, DCST1, FLAD1, LENEP, TAX1BP1, PMVK, ZBTB7B, MIR4258, LOC653513, BORCS5, INHBA-AS1, NOTCH2NLA, INHBA, PDE1C, SPCS2, NBPF14, PPIAL4D, XRRA1, PPIAL4A, H3C13, MIR5087, H2BC18, ADAR, CHRNB2, UBE2Q1,
KCNN3, HJV, SLEAR, FCGR1A, NBPF9, TXNIP, SHE, PABPC1, RNF115, YWHAZ, POLD3, MIR4471, LIPT2, PIAS3, ANKRD46, MIR3151, GNRHR2, LCE5A, GJA5, CRCT1, POLR3C, LIX1L, RBM8A, GPHRB, SNX31,
IL6R, CD160, GJA8, PEX11B, ITGA10, BAALC, ANKRD35, CRNN, NUDT17, PDZK1, FZD6, KCNE3, NBPF8, KLF10, FLG, LCE6A, ZNF706, AQP10, FLG2, LCE3A, LCE3E, LCE1F, S100A10, S100A11, POLR3GL,
HAX1, GPHRA, ANKRD34A, CTHRC1, SLC25A32, ATP6V1C1, ATP8B2, CELF3, LOC100132111, LOC728989, NBPF12, ACP6, MRPL9, LINGO4, SNX27, LCE3D, HYDIN2, KPRP, SMCP, SPRR2D, NACA4P, FMO5, NCALD, LCE1A, LCE1C,
TCHH, LCE1B, NBPF10, MIR190B, SPRR1A, UBAP2L, RRM2B, KPLCE, LCE2A, BCL9, TDRKH, RORC, MIR5680, AZIN1, SPRR3, IVL, RPTN, OAZ3, C2CD4D, SPRR1B, LTAP1, LCE2C, THEM5, THEM4, UBR5,
CHD1L, LCE2D, DCAF13, TCHHL1, LCE4A, RIIAD1, LCE2B, CFAP141, TPM3, OTUD7B, H2AC21, H2AC20, NBPF13P, H2BC21, PRR9, MTMR11, SV2A, LORICRIN, LINC00624, SLC27A3, DENND4B, BOLA1, CRTC2, INTS3, CREB3L4,
GATAD2B, JTB, RPS27, SPRR4, LELP1, SPRR2B, PRKAB2, SLC39A1, SPRR2G, HRNR, SPRR2E, SPRR2C, SF3B4, ODF1, RAB13, SPRR2F, NUP210L, S100A12, S100A16, S100A13, CHTOP, GRHL2, S100A7A, SPRR2A, S100A14,
NPR1, PGLYRP3, S100A2, S100A6, S100A7, S100A4, S100A5, ILF2, S100A8, S100A9, S100A7P3, PGLYRP4, SNAPIN, S100A1, SNORA58, S100A3, APH1A, PLEKHO1, LRP12, DCSTAMP, DPYS, POP4, PLEKHF1, MIR554, TUFT1,
MIR4283-1, VPS45, C1orf54, CA14, CGN, ANP32E, PRPF3, TNFAIP8L2-SCNM1, SCNM1, C19orf12, SELENBP1, MRPS21, RFX5, TIPE2, LYSMD1, RIMS2, TMOD4, POGZ, CERS2, VPS72, PIP5K1A, ZNF687, PI4KB, SETDB1, CDC42SE1,
PSMD4, GABPB2, PSMB4, LOC284395, MLLT11, SEMA6C, C1orf56, VSTM2B, ANXA9, MINDY1, BNIPL, CCNE1, PRUNE1, RPRD2, ARNT, ENSA, TARS2, CTSK, ECM1, CTSS, FALEC, HORMAD1, GOLPH3L, COL22A1, MIR4257,
ADAMTSL4, MCL1, ZFPM2, FAM135B, MIR30B, MIR30D, ST3GAL1, LOC286094, ZFAT-AS1, KHDRBS3, ZFAT, HHLA1, EFR3A, OC90, ZDHHC11, MIR5194, ASAP1-IT1, CYRIB, ASAP1, ADCY8, SACK1A, ZHX2, GSDMC, SACK1A-AS1, DERL1,
C8orf76, MIR4663, KLHL38, RNF139, FBXO32, NTAQ1, ZHX1, ATAD2, TYW2, ANXA13, NDUFB9, TATDN1, MTSS1, TMEM65, FER1L6-AS1, FAM91A1, ZNF572, WASHC5, FER1L6, SQLE, NSMCE2, TRIB1, CCDC26, LINC00861, SNORA25,
LRATD2, CELA3A, CELA3B, LINC00900, APOC3, UBR4, HTR7, APOA1, RPP30, APOA4, TAGLN, BACE1, CEP164, LUZP1, KDM1A, ANKRD1, LOC100652768, RNF214, MIR3115, HTR1D, BACE1-AS, PCSK7, APOA5, CROCC, CADM1,
SIDT2, MIR4799, BUD13, DSCAML1, NR3C2, PAFAH1B2, DNAJC16, SPEN, SPEN-AS1, CELA2A, CASP9, CELA2B, CTRC, SIK3, EPHA2, EFHD2, FCGR2B, FCGR2C, FCGR3B, HSPA7, FCGR3A, CCDC190, ASTN2, FHAD1, OR6Y1,
IKBKB, SLC20A2, VDAC3, DKK4, POLB, SMIM19, CHRNB3, IDO2, IDO1, DUSP16, GBA1LP, PRKACB, CHRNA6, MIR1244-1, TCIM, RNF170, THAP1, MIR4469, FCGR1CP, TM2D2, HTRA4, PCAT1, HOOK3, ADAM2, HGSNAT,
FNTA, POTEA, NBPF15, ADAM9, PPIAL4E, TDRD10, PPIAL4F, MIR4696, RNF169, CHRDL2, LOC388692, LOC645166, ADAM32, MIR1206, LCE1E, LCE1D, H2AC19, LOC100130964, H2BC20P, H3C14, H4C14, ADAM18, MIR1205, MIR1207, MIR1208,
LINC02912, CCAT1, NDRG1, POU5F1B, SLA, CCN4, HPYR1, DNAAF11, PHF20L1, TMEM71, TG, KCNQ3, MIR1204, PVT1

Low copy number (12):
MAGT1, ATRX, LOC728323, SLC25A51P1, ADGRB3, LMBRD1, COL9A1, COL19A1, EYS, GRIK2, FAM47A, LOC649352
